Organism: Homo sapiens
Source: Harmonizome dataset HMDB Metabolites of Enzymes
Set type: metabolite
Association: protein-metabolite associations by manual literature curation
Measurement: association by literature curation

Genes (34):
- APOA1 (apolipoprotein A1)
- APOA4 (apolipoprotein A4)
- APOA5 (apolipoprotein A5)
- APOB (apolipoprotein B)
- APOC3 (apolipoprotein C3)
- APOE (apolipoprotein E)
- CD36 (CD36 molecule (CD36 blood group))
- CEL (carboxyl ester lipase)
- CES1 (carboxylesterase 1)
- CETP (cholesteryl ester transfer protein)
- CPT1A (carnitine palmitoyltransferase 1A)
- CPT1B (carnitine palmitoyltransferase 1B)
- CPT2 (carnitine palmitoyltransferase 2)
- DGAT1 (diacylglycerol O-acyltransferase 1)
- DGAT2 (diacylglycerol O-acyltransferase 2)
- LIPA (lipase A, lysosomal acid type)
- LIPC (lipase C, hepatic type)
- LIPE (lipase E, hormone sensitive type)
- LIPF (lipase F, gastric type)
- LIPG (lipase G, endothelial type)
- LPL (lipoprotein lipase)
- MGLL (monoglyceride lipase)
- MOGAT1 (monoacylglycerol O-acyltransferase 1)
- MOGAT2 (monoacylglycerol O-acyltransferase 2)
- MOGAT3 (monoacylglycerol O-acyltransferase 3)
- MTTP (microsomal triglyceride transfer protein)
- P4HB (prolyl 4-hydroxylase subunit beta)
- PLB1 (phospholipase B1)
- PNLIP (pancreatic lipase)
- PNLIPRP1 (pancreatic lipase related protein 1)
- PNLIPRP2 (pancreatic lipase related protein 2 (gene/pseudogene))
- PNPLA3 (patatin like domain 3, 1-acylglycerol-3-phosphate O-acyltransferase)
- PNPLA4 (patatin like domain 4, phospholipase and triacylglycerol lipase)
- SLC27A1 (solute carrier family 27 member 1)

Gene list: TG(20:3(5Z,8Z,11Z)/20:1(11Z)/20:3(5Z,8Z,11Z))
Link: http://www.hmdb.ca/metabolites/HMDB51067
